Organism: Gallus gallus
Source: Gene Ontology annotations
Aspect: molecular function
Evidence codes: IBA biological aspect of ancestor; IEA electronic annotation

Genes annotated directly (1):
- PNKD (paroxysmal nonkinesigenic dyskinesia): enables, IBA

Genes annotated directly: enables, IEA (7):
ACOT11, ACOT12, ACOT1L, ACOT6, ACOT7, BAAT, PPT2

Further genes annotated to more specific terms (30):
- HIBCH
- ACOT8 (acyl-CoA thioesterase 8)
- ABHD13 (abhydrolase domain containing 13)
- ESD (esterase D)
- FASN (fatty acid synthase)
- A0A8V0XPS2
- A0A8V0XVI6
- ABHD10 (abhydrolase domain containing 10)
- PPT1 (palmitoyl-protein thioesterase 1)
- THEM4 (thioesterase superfamily member 4)
- LYPLA1 (lysophospholipase 1)
- HAGH
- MBLAC2 (metallo-beta-lactamase domain containing 2)
- ACAA2 (acetyl-CoA acyltransferase 2)
- DESI1 (desumoylating isopeptidase 1)
- ABCD2 (ATP binding cassette subfamily D member 2)
- OLAH
- ABHD17A (abhydrolase domain containing 17A)
- ACOT9 (acyl-CoA thioesterase 9)
- ABHD17B (abhydrolase domain containing 17B)
- HAGHL
- CLN5 (ceroid-lipofuscinosis, neuronal 5)
- DESI2 (desumoylating isopeptidase 2)
- LYPLAL1 (lysophospholipase like 1)
- HADHA (hydroxyacyl-CoA dehydrogenase/3-ketoacyl-CoA thiolase/enoyl-CoA hydratase (trifunctional protein), alpha subunit)
- A0A8V0ZAK7
- SYNJ2BP (synaptojanin 2 binding protein)
- LYPLA2 (lysophospholipase 2)
- ABHD17C (abhydrolase domain containing 17C)
- LOC428872

GO term: thiolester hydrolase activity
Catalysis of the reaction: RCO-SR' + H2O = RCOOH + HSR'. This reaction is the hydrolysis of a thiolester bond, an ester formed from a carboxylic acid and a thiol (i.e., RCO-SR'), such as that found in acetyl-coenzyme A.
Identifier: GO:0016790
Synonyms: thiolesterase activity
Parent terms: is a hydrolase activity, acting on ester bonds
Child terms with annotated genes: hydroxyacylglutathione hydrolase activity (3); palmitoyl-(protein) hydrolase activity (14); acyl-CoA hydrolase activity (18); fatty acyl-[ACP] hydrolase activity (2); S-formylglutathione hydrolase activity (1)
